NAD+ kinase activity
Danio rerio, Gene Ontology annotations

Catalysis of the reaction: ATP + NAD+ = ADP + H+ + NADP+.

Identifier: GO:0003951
Synonyms: NAD kinase activity
Parent terms: is a kinase activity; is a phosphotransferase activity, alcohol group as acceptor
Aspect: molecular function
Evidence codes: IBA biological aspect of ancestor; IEA electronic annotation

Genes annotated directly (1):
- nadk2 (NAD kinase 2, mitochondrial): enables, IEA; IBA
